Gene list: Sinus cancer
Species: Homo sapiens
Database: Enrichr library Rare Diseases AutoRIF ARCHS4 Predictions
Set type: genes associated with a disease
Resource: https://amp.pharm.mssm.edu/geneshot/

Genes (200):
ABCC1, ABCD1, ACIN1, AKT1, AMPD3, ANAPC2, ANKRD52, AP1B1, AP3D1, AP5Z1, APH1A, ARAP1, ARFGAP1, ARHGAP31, ARHGEF11, ARHGEF2, ATP13A1, ATXN2L, ATXN7L3, B4GALT5, BAG6, BAX, BCL3, BLTP2, C1QC,
CALR, CARM1, CCAR2, CCDC71, CDC42BPB, CH507-9B2.1, CHERP, CHMP4B, CIC, CLASRP, CLCN7, CLPTM1, CLUH, CMTR1, CNOT3, CPSF7, CSNK1G2, CTSZ, DCAF15, DHX38, DNM2, DOT1L, EEF2, EHD1, EIF4G1,
ELF4, ELL, EMILIN2, ERF, FBRS, FBXL19, FCGRT, FLII, FOSL2, FURIN, GAA, GAK, GANAB, GATAD2A, GCN1, GNAI2, GNB2, GRAMD1A, GRAMD4, GRINA, GRN, GTF3C1, HCFC1, HDLBP, HELZ2,
HIRA, HNRNPL, HNRNPUL1, HTT, HUWE1, ICAM1, IGF2R, INF2, INPPL1, INTS1, ISY1-RAB43, KDM5C, KHNYN, KHSRP, KLF16, LAMP1, MAFG, MAN2B1, MAPKAPK2, MARK2, MGAT1, MINK1, MOGS, MYH9, MYO9B,
NACC1, NAGLU, NCOR2, NECTIN2, NELFB, NFKB2, NINJ1, NOP9, NUCB1, NUMA1, OGFR, P4HB, PACSIN2, PBX2, PCNX3, PFKFB3, PHRF1, PIM3, PLEKHM2, PLXNB2, PNPLA6, POLR2A, POM121, PPP1R9B, PPP6R1,
PRKCSH, PRPF8, PRR12, PRRC2A, PSAP, PTBP1, PTPN1, RAB35, RAB5C, RAPGEF1, RAVER1, RELB, REXO1, RNF19B, RPTOR, RRBP1, RUSF1, SART1, SBF1, SBNO2, SCAF1, SDF4, SEC16A, SEC61A1, SEPTIN9,
SF1, SIRPA, SLC15A3, SLC38A10, SLC39A7, SLC4A2, SMG5, SNRNP70, SPHK1, SPSB1, SRC, SRCAP, SREBF2, SRRM2, STRN4, SUPT6H, SYMPK, SZRD1, TAOK2, TBC1D9B, TICAM1, TLN1, TMEM127, TMEM259, TMEM63B,
TNIP1, TOM1, TPCN1, TRAPPC10, TRIM25, TRIM28, TRRAP, TTYH3, U2AF2, UBR4, UBTF, UNC93B1, UPF1, USF2, USP19, VAC14, VAV2, WDR1, WDR81, XAB2, ZC3H12A, ZC3H7B, ZDHHC5, ZNF592, ZNF710
